# phosphatidyl-N-methylethanolamine N-methyltransferase activity

Organism: Canis lupus familiaris
Source: Gene Ontology annotations
Aspect: molecular function
Evidence codes: IBA biological aspect of ancestor; IEA electronic annotation

Catalysis of the reaction: S-adenosyl-L-methionine + phosphatidyl-N-methylethanolamine = S-adenosyl-L-homocysteine + phosphatidyl-N-dimethylethanolamine. Also catalyzes the transfer of a further methylgroup, producing phosphatidylcholine.

Genes annotated directly (1):
- PEMT (phosphatidylethanolamine N-methyltransferase): enables, IEA; IBA

Identifier: GO:0000773
Synonyms: PLMT
Parent terms: is a N-methyltransferase activity; is a S-adenosylmethionine-dependent methyltransferase activity
